Ischemia of kidney
Homo sapiens, DisGeNET, all sources

UMLS: C0920646
Class: Disease or Syndrome

Score 0.1 to 0.3 (2):
APAF1, XDH

Score below 0.1, mostly text-mined (129):
- HIF1A (hypoxia inducible factor 1 subunit alpha)
- TLR4 (toll like receptor 4)
- CRMP1 (collapsin response mediator protein 1)
- EPO (erythropoietin)
- HMGB1 (high mobility group box 1)
- HMOX1 (heme oxygenase 1)
- IL10 (interleukin 10)
- LCN2 (lipocalin 2)
- CCL2 (C-C motif chemokine ligand 2)
- TLR2 (toll like receptor 2)
- UTRN (utrophin)
- DENR (density regulated re-initiation and release factor)
- DNM1L (dynamin 1L)
- PADI4 (peptidyl arginine deiminase 4)
- DAPK2 (death associated protein kinase 2)
- IL33 (interleukin 33)
- MIR21 (microRNA 21)
- PARP1 (poly(ADP-ribose) polymerase 1)
- AKT1 (AKT serine/threonine kinase 1)
- ALB (albumin)
- AQP1 (aquaporin 1 (Colton blood group))
- ARG2 (arginase 2)
- ATF3 (activating transcription factor 3)
- BCL2 (BCL2 apoptosis regulator)
- BSG (basigin (Ok blood group))
- C5AR1 (complement C5a receptor 1)
- CASP1 (caspase 1)
- CD47 (CD47 molecule)
- CD59 (CD59 molecule (CD59 blood group))
- CHI3L1 (chitinase 3 like 1)
- CRK (CRK proto-oncogene, adaptor protein)
- CRP (C-reactive protein)
- MAPK14 (mitogen-activated protein kinase 14)
- CST3 (cystatin C)
- CTH (cystathionine gamma-lyase)
- DNASE1 (deoxyribonuclease 1)
- EGR1 (early growth response 1)
- EIF4G2 (eukaryotic translation initiation factor 4 gamma 2)
- EPAS1 (endothelial PAS domain protein 1)
- FABP1 (fatty acid binding protein 1)
- FOXC2 (forkhead box C2)
- FOXO3 (forkhead box O3)
- GRN (granulin precursor)
- HSD11B2 (hydroxysteroid 11-beta dehydrogenase 2)
- ICAM1 (intercellular adhesion molecule 1)
- ID1 (inhibitor of DNA binding 1)
- IL1A (interleukin 1 alpha)
- IL1B (interleukin 1 beta)
- IL6 (interleukin 6)
- CXCL8 (C-X-C motif chemokine ligand 8)
- LCP2 (lymphocyte cytosolic protein 2)
- LRP2 (LDL receptor related protein 2)
- MAP3K5 (mitogen-activated protein kinase kinase kinase 5)
- NR3C2 (nuclear receptor subfamily 3 group C member 2)
- MME (membrane metalloendopeptidase)
- MUC1 (mucin 1, cell surface associated)
- MYD88 (MYD88 innate immune signal transduction adaptor)
- NT5E (5'-nucleotidase ecto)
- P2RX7 (purinergic receptor P2X 7)
- PRKN (parkin RBR E3 ubiquitin protein ligase)
- PAX2 (paired box 2)
- PECAM1 (platelet and endothelial cell adhesion molecule 1)
- PIK3CA (phosphatidylinositol-4,5-bisphosphate 3-kinase catalytic subunit alpha)
- PIK3CB (phosphatidylinositol-4,5-bisphosphate 3-kinase catalytic subunit beta)
- PIK3CD (phosphatidylinositol-4,5-bisphosphate 3-kinase catalytic subunit delta)
- PIK3CG (phosphatidylinositol-4,5-bisphosphate 3-kinase catalytic subunit gamma)
- PKD1 (polycystin 1, transient receptor potential channel interacting)
- PLG (plasminogen)
- MAPK1 (mitogen-activated protein kinase 1)
- PTPN6 (protein tyrosine phosphatase non-receptor type 6)
- PTPRC (protein tyrosine phosphatase receptor type C)
- REN (renin)
- RNU1-4 (RNA, U1 small nuclear 4)
- CCL3 (C-C motif chemokine ligand 3)
- CCL5 (C-C motif chemokine ligand 5)
- CCL11 (C-C motif chemokine ligand 11)
- SDC1 (syndecan 1)
- CXCL12 (C-X-C motif chemokine ligand 12)
- SELE (selectin E)
- SELL (selectin L)
- SLC5A2 (solute carrier family 5 member 2)
- SMPD1 (sphingomyelin phosphodiesterase 1)
- STAT1 (signal transducer and activator of transcription 1)
- TFF3 (trefoil factor 3)
- TGFB1 (transforming growth factor beta 1)
- TNF (tumor necrosis factor)
- TP53 (tumor protein p53)
- TXN (thioredoxin)
- VCAM1 (vascular cell adhesion molecule 1)
- VIL1 (villin 1)
- TRPV1 (transient receptor potential cation channel subfamily V member 1)
- AIMP2 (aminoacyl tRNA synthetase complex interacting multifunctional protein 2)
- CUBN (cubilin)
- NR0B2 (nuclear receptor subfamily 0 group B member 2)
- RIPK2 (receptor interacting serine/threonine kinase 2)
- APLN (apelin)
- PPIG (peptidylprolyl isomerase G)
- GRAP2 (GRB2 related adaptor protein 2)
- NTN1 (netrin 1)
- PRDX6 (peroxiredoxin 6)
- NR1I3 (nuclear receptor subfamily 1 group I member 3)
- ATP6AP2 (ATPase H+ transporting accessory protein 2)
- NOD1 (nucleotide binding oligomerization domain containing 1)
- FST (follistatin)
- AHSA1 (activator of HSP90 ATPase activity 1)
- OGA (O-GlcNAcase)
- NFAT5 (nuclear factor of activated T cells 5)
- LYVE1 (lymphatic vessel endothelial hyaluronan receptor 1)
- SIRT2 (sirtuin 2)
- SIRT3 (sirtuin 3)
- RNF19A (ring finger protein 19A, RBR E3 ubiquitin protein ligase)
- APPL1 (adaptor protein, phosphotyrosine interacting with PH domain and leucine zipper 1)
- POLDIP2 (DNA polymerase delta interacting protein 2)
- SLC22A17 (solute carrier family 22 member 17)
- SIRT6 (sirtuin 6)
- IL17D (interleukin 17D)
- NOD2 (nucleotide binding oligomerization domain containing 2)
- PINK1 (PTEN induced kinase 1)
- ATG9A (autophagy related 9A)
- MINDY4 (MINDY lysine 48 deubiquitinase 4)
- NLRP3 (NLR family pyrin domain containing 3)
- SIRPA (signal regulatory protein alpha)
- CREB3L4 (cAMP responsive element binding protein 3 like 4)
- IL27 (interleukin 27)
- MALAT1 (metastasis associated lung adenocarcinoma transcript 1)
- MIR146A (microRNA 146a)
- MIR30C1 (microRNA 30c-1)
- MIR30C2 (microRNA 30c-2)
- MIR17HG (miR-17-92a-1 cluster host gene)
